potassium:proton antiporter activity
Bos taurus, Gene Ontology annotations

Enables the transfer of a solute or solutes from one side of a membrane to the other according to the reaction: K+(in) + H+(out) = K+(out) + H+(in).

Identifier: GO:0015386
Synonyms: potassium:hydrogen antiporter activity
Parent terms: is a solute:potassium antiporter activity; is a metal cation:proton antiporter activity
Aspect: molecular function
Evidence codes: IBA biological aspect of ancestor; IEA electronic annotation; ISS sequence or structural similarity

Genes annotated directly (5):
- LETM1 (leucine zipper and EF-hand containing transmembrane protein 1): enables, ISS
- SLC17A6 (solute carrier family 17 member 6): enables, ISS
- SLC17A7 (solute carrier family 17 member 7): enables, ISS
- SLC9A9 (solute carrier family 9 member A9): enables, IEA
- SLC9D1 (solute carrier family 9 member D1): enables, IEA

Genes annotated directly: enables, IBA (7):
SLC9A1 SLC9C1 SLC9A2 SLC9A4 SLC9A3 SLC9A5 SLC9A8
